longitudinal sarcoplasmic reticulum (GO:0014801)
Mus musculus, miEAA, GO Annotations indirect mature

microRNAs (13):
mmu-let-7b-5p, mmu-miR-149-5p, mmu-miR-15a-5p, mmu-miR-181a-5p, mmu-miR-181b-5p, mmu-miR-181c-5p, mmu-miR-181d-5p, mmu-miR-19b-3p, mmu-miR-24-3p, mmu-miR-301b-3p, mmu-miR-30e-5p, mmu-miR-384-3p, mmu-miR-664-3p
